# hereditary intrinsic factor deficiency

Organism: Homo sapiens
Source: GenCC gene-disease validity submissions

Genes (1):
- CBLIF (cobalamin binding intrinsic factor): strong (autosomal recessive, Labcorp Genetics (formerly Invitae)) PMID:14576042 PMID:15728292; supportive (autosomal recessive, Orphanet) PMID:14695536; strong (autosomal recessive, PanelApp Australia) PMID:14576042 PMID:14695536

Identifier: MONDO:0009852
